Organism: Arabidopsis thaliana
Source: Gene Ontology annotations
Aspect: molecular function
Evidence codes: EXP inferred from experiment; IBA biological aspect of ancestor; IDA direct assay; IEA electronic annotation

Genes annotated directly (4):
- GLX2-5 (glyoxalase 2-5): enables, IDA PMID:16227621; IEA; IBA
- GLX2-4 (glyoxalase 2-4): enables, IEA; IBA
- GLY2 (Metallo-hydrolase/oxidoreductase superfamily protein): enables, EXP PMID:11085979; EXP PMID:19834746; IDA PMID:9065762; IDA PMID:9349270; 2 more
- GLX2-1 (glyoxalase 2-1): enables, IDA PMID:9349270; IEA; IBA

GO term: hydroxyacylglutathione hydrolase activity
Catalysis of the reaction: an S-(2-hydroxyacyl)glutathione + H2O = a 2-hydroxy carboxylate + glutathione + H+.
Identifier: GO:0004416
Parent terms: is a thiolester hydrolase activity
